# euchromatin binding

Organism: Homo sapiens
Source: Gene Ontology annotations
Aspect: molecular function
Evidence codes: NAS non-traceable author statement

Binding to euchromatin, a dispersed and relatively uncompacted form of chromatin.

Complexes and other annotated entities (1):
- B-WICH chromatin remodelling complex: enables, NAS PMID:23555303

Identifier: GO:1990188
Parent terms: is a chromatin binding
